Organism: Caenorhabditis elegans
Source: TF2DNA, genes with a predicted binding site upstream (part 1 of 5)

Predicted targets (14506):
mct-1, C05C10.8, his-30, F54A3.6, C54F6.5, fbxa-125, H06I04.6, oac-5, aipr-1, R08H2.10, mtx-2, sdz-10, sra-25, arx-5, C54G6.3, D1086.11, T20D4.17, nhr-125, fbxa-27, sydn-1, Y43F8B.7, 21ur-15540, F27B3.7, C05C12.1, F18A11.5,
srx-46, Y59H11AM.4, Y49E10.25, fem-1, C03A3.1, bath-2, acr-24, pals-7, C08E8.9, F20E11.17, try-3, smr-1, Y75B7B.1, lido-10, gtnt-2, Y105C5B.15, btf-1, R31.2, mrpl-39, K02E7.6, col-58, srf-2, Y71F9AL.8, C41D7.1, eea-1,
dod-22, zmp-3, pap-1, vab-7, tub-1, C53C11.5, mks-1, F11C7.2, T23B5.4, dnj-11, srj-10, tbc-18, F14F9.2, cox-15, Y47G6A.26, fbxa-111, F17B5.8, prps-1, F15D3.5, F21C10.4, trpl-2, oac-39, sms-1, W05H9.3, ced-2,
F08F3.6, T02D1.4, F07E5.4, ZK105.3, dgk-3, C17C3.6, glc-3, osp-1, F38B6.4, bath-38, F43H9.4, fbxb-101, lact-2, ced-12, R04D3.4, Y110A2AL.5, scl-5, Y116F11B.13, R11G10.4, cepr-104.2, Y38H6C.8, Y67A6A.1, R11G1.2, F52C6.3, F07F6.8,
F43C11.5, C10G11.6, nxt-1, B0554.7, F40A3.4, fbxa-32, srw-39, F46F3.3, C49G9.2, rga-5, F39G3.4, fbxc-28, crtc-1, R11D1.2, nsph-4.1, Y54G2A.21, F58F9.11, W09G12.10, col-79, algn-6, F30A10.15, cey-1, elt-6, K03B8.4, ubql-1,
nhr-143, unc-9, zim-3, F49E2.5, asp-18, glb-33, C53B7.2, C39D10.9, F58F6.6, C16C8.20, nhr-245, jtr-1, lec-1, F15H10.10, F54C4.4, F54A3.5, ZK185.1, C16D6.1, E03H4.11, M60.7, Y47G6A.5, H08J19.1, F52D10.4, T16A1.5, idpp-15,
Y40A1A.2, B0416.11, ZC404.15, ZC190.7, F38A1.6, F08D12.7, syf-1, cyb-3, C04G6.2, ZC412.4, fbxa-221, rskn-1, ZC101.1, R02E4.2, F54C1.8, str-181, K01B6.4, T04F3.5, F36F2.7, F08G12.3, C35C5.10, his-48, Y54C5A.1, clh-1, F15G9.6,
cup-5, dis-3, gla-3, egrh-3, F25B3.4, mif-3, utp-20, ppk-2, Y37F4.8, R08A2.7, F59C12.3, C49A1.1, K07H8.12, pus-1, M199.9, mul-1, ssp-9, unc-3, F53G12.4, B0393.7, ZK1067.3, dhs-28, F59D12.3, aaim-1, C05C10.7,
cpg-9, ZC132.3, R04B5.11, Y34B4A.10, K03A1.4, mca-1, C07C7.1, T27A1.3, bath-31, cest-12, clk-2, F35C11.6, C34B2.9, let-526, C02B8.7, srdf-2.2, mics-1, glb-34, C36F7.5, fipr-17, nhr-208, ttr-59, Y54G2A.32, zip-8, iglr-2,
K08D10.11, mfsd-8.4, hxk-1, best-24, col-177, twk-14, gcy-23, C46F11.5, pqn-92, tag-77, sma-10, F43C11.6, calu-1, rsu-1, kin-6, col-3, fbxb-16, K08F4.3, F46F11.8, fbxa-135, D2045.7, fipr-10, R05D3.9, syx-3, F56A11.4,
Y71G12A.4, ZC449.2, gln-3, C54E4.5, Y75B7AR.1, dmd-5, unc-11, Y6G8.16, T01G1.2, amt-1, ZK892.4, Y116F11B.11, cubn-1, dyf-3, ZK930.4, ceh-74, lron-4, Y57G11B.3, col-147, F35F10.7, cfim-2, C24A3.4, fbxa-31, ZK353.9, nhr-58,
dao-6, clc-9, suox-1, agef-1, col-138, F29D10.1, C06C6.7, enpl-1, adh-5, srab-23, cdc-48.2, C17H12.10, tag-278, C37C3.2, rhr-1, lec-5, T26E3.10, clec-233, C04F6.7, mfsd-6, F10E7.2, pqe-1, E02A10.5, clec-185, F15D3.9,
srlf-17, mstr-2, B0546.5, F20A1.4, math-46, C44C10.9, ZC477.7, F08D12.4, tyra-2, unc-75, F39H12.1, C55C2.3, srz-47, degl-2, W03C9.2, szy-2, Y45G5AM.9, H31B20.2, rol-8, sri-39, nhr-55, F25H8.2, dct-8, fbxb-64, B0564.6,
ssp-11, oac-51, mks-3, clec-92, F32A5.8, F13C5.1, let-716, W09D6.5, mab-3, mihp-2, gba-2, K02C4.5, acr-3, C17E4.10, epg-8, spds-1, F02C9.1, T04A11.5, F45F2.9, cdk-5, fbxb-7, gpc-2, garr-1, Y60A3A.16, gsa-1,
cha-1, F41D3.11, irld-36, msp-76, cyp-44A1, psf-2, fax-1, F27D9.3, C06C3.4, W08E12.2, ZK909.6, K09C6.7, nssp-68, F59F5.3, W05B10.4, F52G3.5, misc-1, rpl-12, fbxb-119, rplp-1, hrpu-1, nnt-1, col-170, fbxa-10, math-15,
dpm-1, cat-1, pgl-2, F09F9.1, sas-7, nhr-126, col-104, C44C10.7, clec-134, srg-20, srm-6, M03C11.9, W03A5.2, ptps-1, T08G3.13, sru-4, pnc-1, puf-4, W09H1.4, T23G5.3, clec-80, anat-1, lgc-13, Y119C1B.3, clp-6,
ZK112.3, rpi-2, F57B9.1, M01G12.10, H35B03.1, srd-74, mfap-1, R05H5.4, odr-3, clec-157, efk-1, srsy-2, C08H9.16, anoh-2, pas-5, rrsr-1, F33G12.7, C33C12.1, T04F3.1, F59D6.1, T04C9.2, tmc-2, ubc-17, Y47G6A.31, fbxa-128,
T01G5.7, Y73F8A.20, C15B12.9, gtnt-32, msp-79, his-17, Y54F10AM.8, idpa-2, abcf-1, sri-31, C13E3.1, npp-19, spas-1, F43C9.1, gtnt-44, sma-3, srab-12, wht-8, nlp-79, M70.1, attf-4, mev-1, F54F2.6, sld-2, ttr-29,
clec-91, srw-20, K03H6.5, smf-3, nas-17, idpp-1, use-1, alh-11, ZK892.6, F58H10.1, mrps-15, R09B5.11, ZK973.4, clec-42, ttll-15, H39E23.2, abts-4, unc-58, T03G11.9, srt-45, plp-1, F53B1.2, srab-25, ptr-24, ZK688.7,
tag-51, F38B6.6, F59E12.8, C18H7.5, T20F7.5, col-90, C37C3.12, set-28, F44D12.6, C16D9.9, twk-32, T08D10.3, catp-7, wdr-62, Y80D4G.1, K08F8.7, lmd-2, sox-3, Y56A3A.22, plr-1, T12F5.2, gpr-1, fbxa-57, ugt-31, K11D12.13,
str-222, his-58, golg-4, M04B2.7, Y62H9A.4, npp-3, srh-298, dna-2, fbxa-195, sri-29, mis-12, F11A5.5, srbc-5, F49C5.3, orc-1, daf-19, mlc-7, ZK546.5, sri-46, ppm-1.D, srbc-19, C08E3.14, T07H3.10, rpl-27, hosl-1,
Y52B11A.20, srbc-67, rps-23, C05D12.4, F53H4.2, Y57E12AL.6, K11H12.11, Y92H12BR.7, F20G2.1, rund-1, PDB1.1, bath-47, mnm-2, inx-11, K10G6.9, edc-4, nhr-51, swm-1, K01D12.1, acds-10, unc-120, his-21, F48E8.2, K09B11.4, F10E9.1,
W09H1.3, F32H2.12, H27M09.5, caap-1, C33C12.10, C53A5.17, srz-104, htz-1, ctsa-1.1, B0001.4, gakh-1, chs-1, C29G2.3, T22F3.12, nhr-103, F29F11.20, T25B9.2, F09E10.6, nol-56, ndua-5, dap-1, Y39B6A.18, xdh-1, pir-1, F36D1.4,
sra-20, ptr-17, F25H2.4, M04D5.3, mans-1, egc-2, C04F1.1, srg-10, tost-1, acd-1, dhc-1, alfa-1, elo-1, W05H5.2, Y50E8A.12, F32B4.1, bgnt-1.7, Y51H4A.935, C08H9.18, unc-46, cup-15, F25H9.7, dnbp-1, uso-1, hlh-4,
R10E11.6, gei-1, amt-4, K11H12.6, F47B8.13, C47F8.7, rtfo-1, lst-4, hst-6, nhr-11, daf-38, set-9, abl-1, arrd-1, bli-2, fubl-3, Y22D7AR.14, bgal-2, C55A6.10, ZK418.7, F20G2.6, F36H9.7, fum-1, ZK637.14, mrrf-1,
T05A8.8, pxn-1, hif-1, nsy-7, fbxa-74, E02H1.6, nlp-56, cest-5.1, flp-4, kin-16, smn-1, rab-18, fbxa-220, F26A1.9, osm-5, unc-94, rpa-1, lsm-8, rps-10, gst-32, sli-1, srbc-64, dhs-31, C38C3.4, sre-28,
R105.1, igcm-2, F29G9.1, glr-10, T19C3.4, gmeb-3, gsto-1, T15B12.2, arrd-25, shk-1, F59B10.3, W03D8.5, ccep-135, B0545.4, kin-32, mel-11, hnd-1, exc-15, nssp-1, pccb-1, srh-19, kcnl-3, Y41D4A.4, Y47H10A.5, cutl-12,
Y70C5A.4, T05A8.1, H20E11.3, C03G6.17, srlf-2, math-20, rec-1, nhr-145, C40A11.6, Y40H7A.3, kxd-1, F35A5.1, T22B2.5, cnc-4, C56E6.2, D2045.5, clec-206, cts-1, Y38H6C.15, tag-342, str-248, M02F4.1, K07H8.2, srh-234, Y73B3A.16,
npr-25, Y69E1A.4, nep-14, Y58A7A.3, clec-78, mnk-1, egl-20, rpl-32, cyp-25A4, srj-49, smg-8, lrr-1, lido-9, F33D11.10, nlp-67, EGAP2.1, marc-2, F49E10.4, adal-1, msrp-4, sto-4, grsp-1, dbn-1, C16C4.1, F26F4.12,
C28H8.2, str-30, ZK822.1, mrpl-50, srt-70, Y71G12B.18, ztf-25, C17E7.13, rab-6.2, ttr-52, gar-1, gtnt-48, F08B4.3, sre-8, C03F11.4, T28C6.10, nfs-1, C34F6.1, F44A2.5, srw-42, C28D4.10, C06E2.9, nssp-79, nssp-77, fkh-10,
ceh-36, C01B10.9, cysl-4, hsp-16.21, cpna-2, acdh-5, pifk-1A, mdt-4, swsn-4, F09G8.7, sre-43, hat-1, lgc-26, abu-1, lec-7, plk-1, fipr-11, glt-4, F08F3.1, idpp-12, vars-1, C15C8.5, C10G8.2, nspd-9, egl-8,
dhs-2, C54D10.10, R74.7, lgc-18, F43C1.5, Y55D5A.2, srh-120, lap-2, Y59H11AM.1, coa-3, ins-7, mob-4, Y79H2A.4, par-3, dip-2, did-2, F17A2.4, T09B9.1, T28F4.1, F44E2.6, sesn-1, str-260, clec-258, F42G10.1, K05F1.9,
srxa-4, nfyc-1, ubxn-3, T02H6.3, cbp-1, chmp-7, eef-2, ZC443.2, cng-3, F48E8.3, C15F1.2, F42A9.9, citk-1, col-76, ftt-2, Y105E8A.21, Y92H12BR.4, rpl-27A, srg-45, lgc-49, nlp-70, mecr-1, Y54G2A.44, srsx-32, nhr-42,
C50C3.19, dyf-1, unc-13, F56C3.3, srw-66, hlh-3, sul-1, alkb-1, F53F8.3, Y1B5A.1, fzy-1, sfxn-1.5, Y69H2.17, T12B3.3, sorf-2, Y65B4BL.7, gcy-13, abts-3, ltah-1.1, D1007.3, R05A10.1, C06E7.88, ttr-23, F33D11.1, ifas-3,
swip-10, T22E5.6, nhr-124, mex-1, F59A6.2, cnep-1, rpl-22, C30F12.3, nlp-6, asp-14, F32B6.4, ida-1, F31E3.2, srxa-13, K07A12.5, F46G10.4, srh-67, ugt-26, gpa-15, ptc-1, mlt-7, fipr-4, fut-4, nhr-13, spe-29,
cogc-1, peli-1, gtnt-42, C44B11.1, cdh-1, srsx-12, acs-21, ZK1098.3, ZK512.7, T28A11.2, nhr-123, Y57A10A.27, Y43F8B.24, F47B7.6, glit-1, tbck-1, lgc-33, F16H6.4, cutl-16, srh-68, F40C5.2, Y74C10AL.2, enu-3.1, oac-12, F13E9.5,
C17B7.8, Y17G9A.4, spe-46, T25F10.1, Y51H4A.16, hlh-31, gpx-1, pugs-6, apy-1, K12B6.9, C04A11.1, M106.8, cdc-26, T28H10.2, toe-4, madf-5, srlf-24, del-2, R06B9.5, T07A9.14, vkmt-1, R06A10.4, nxf-1, srh-291, R148.7,
str-175, F53G2.1, F45E1.2, F18H3.1, Y32G9A.11, T13A10.2, C18B2.4, bath-24, rsl-24D1, T14A8.2, Y43F11A.4, ppw-1, T10B5.8, mes-2, clec-210, clp-3, srh-284, glb-23, F18A1.1, T01D1.3, T13F3.9, mec-18, F09B9.4, T16G1.5, faah-2,
F56H9.2, ins-10, dhs-5, F22E5.13, wdr-31, nrx-1, pold-2, msp-57, arf-6, ins-2, mam-5, nhr-255, akir-1, nhr-186, H13N06.7, chin-1, best-20, sad-1, F46F5.13, F42E11.3, math-24, cdt-2, rnr-2, C06G3.3, F55B12.10,
clec-123, glr-5, Y71G12B.3, T20B12.5, F07C4.11, srd-69, sri-24, col-172, elpc-4, M70.5, T27F6.1, myo-6, C34C6.3, hmgs-1, drap-1, C26G2.2, C33C12.12, txdc-12.2, F53G2.3, nlp-66, sec-15, K08D8.9, F56D3.1, mec-17, F59A7.7,
flp-10, Y45G12C.1, K12H6.8, Y71A12B.25, ceh-60, acs-16, F47B3.3, F40F8.1, tdc-1, C47B2.9, duox-2, srh-212, T05B9.1, smf-2, pfkb-1.2, C10E2.2, col-73, nhr-131, rpm-1, ahr-1, ZK228.4, T21B4.15, rabr-2, his-14, zip-1,
F40H3.3, dylt-3, brf-1, bas-1, C05G5.5, ceh-18, F28H7.2, pept-1, ZK39.10, F23A7.1, cyp-33D3, F14D7.1, Y47D3A.20, R05D3.5, nssp-29, M57.2, sra-39, mfsc-1, F30F8.10, ptr-13, copb-1, F42G4.5, srh-303, Y69A2AR.12, ZK1248.11,
mjl-1, spe-48, T07D3.9, F16G10.14, rac-2, glb-22, tsn-1, clec-184, F13B6.1, ndub-8, F36D3.5, Y43B11AR.3, srd-2, gopc-1, elb-1, C18D4.3, rgs-10, Y106G6D.2, C04E7.4, irld-63, R07D5.2, fbxb-45, F40G12.11, clec-161, Y51H7BR.7,
sbp-1, Y57A10A.1, ttr-12, lgc-28, kvs-1, K10C2.6, cyp-33E1, asp-5, tbx-35, C43F9.11, Y53G8AL.1, mdh-2, K04H8.2, ceh-40, K02D3.2, asp-3, C29E4.15, Y47H9C.12, C49A9.2, F13A7.12, F16B12.6, sma-1, Y54G11A.4, T23F4.5, C06C6.6,
pnc-2, cest-17, ippk-1, dos-2, fat-4, clec-69, lntl-1, C56G3.2, sup-18, C05D11.5, Y62H9A.11, Y119C1B.12, fbxb-117, C02F5.2, fbxa-94, F58D5.2, fem-3, lin-54, mtm-10, aman-1, tkr-1, irld-27, lgc-31, grl-29, F52D2.7,
gtnt-1, F13G3.7, C14A4.7, cwp-5, phat-7, hrpu-2, bath-39, idpp-4, C25D7.5, F57B9.8, snpn-1, F53C3.11, fipr-3, F41B4.3, F13H10.6, cpf-2, dsh-2, F38H4.3, ZK688.10, cept-2, B0222.1, C54E10.8, npr-45, T16G12.1, lmn-1,
pars-2, srab-14, Y38C1AB.1, klp-4, Y65B4BL.3, Y73B3A.18, F01G10.10, W01A8.2, lid-1, puf-12, W09G12.9, rpl-29, F58E6.8, rbm-34, F18E2.15, acd-4, unc-130, ztf-29, ZK354.7, ints-4, tes-1, rsf-1, R10E8.3, ned-8, nhr-64,
F28H7.8, npp-7, F10B5.2, Y66D12A.8, tim-1, F32B5.3, C50E3.6, nphp-1, F22B7.3, nssp-36, Y37H9A.5, sre-23, W09C3.4, ZK673.4, nhr-254, T10B10.4, mina-1, ZC581.9, rpms-1, D1065.3, endu-2, srw-88, F53F4.15, 21ur-14670, hsp-16.20,
Y70C5B.1, K02E7.11, Y105E8A.28, H41C03.3, tag-329, F21C10.7, F21D5.9, T09B4.3, F44E2.3, sas-4, rpsa-1, Y37F4.7, F32E10.5, ham-2, glb-24, grl-16, F39E9.14, R04B3.2, tbca-1, cpb-1, H01G02.4, fbxb-71, kcc-2, his-25, nrps-1,
oac-23, Y11D7A.19, pola-1, D1014.4, F49B2.7, C05B5.2, haly-1, F56D6.6, R02F2.1, Y71G12B.32, drr-1, idpc-1, acp-3, pcyt-2.1, dhrs-4, yju-2, cpi-1, spig-15, dpy-14, C07H6.9, Y56A3A.30, xrep-4, pcdr-1, str-177, T06G6.8,
F19B6.3, rcq-5, F53H2.3, ZK1240.8, R144.19, rabn-5, F36G3.3, W08F4.11, K09F5.4, trf-2, nhr-256, frpr-4, gst-36, C54F6.17, pdf-2, fbxb-15, ifet-1, W04A8.2, acl-4, rpl-37.1, W07A12.8, K02D10.8, srbc-22, unc-49, let-60,
F59A1.12, rml-5, Y71G12B.13, algn-14, ZC487.3, K11D12.8, ztf-11, C08G9.2, gtnt-43, R155.3, syp-5, snf-5, Y4C6B.4, str-79, C06E2.5, H20J04.4, kal-1, npr-21, tric-1B.1, F53B3.5, F36G9.13, B0416.10, R11G11.3, cul-4, F35B12.9,
F20D6.2, ugt-48, C15B12.8, unc-45, mrps-31, dnc-5, clec-179, srbc-6, cuti-1, M03E7.1, sre-6, M05D6.8, D1086.3, spe-42, col-39, atg-5, F16G10.1, bus-22, ech-6, ZK6.8, fln-2, hrpl-1, ZK792.7, atn-1, E03H4.8,
C40A11.2, col-17, T05A8.2, B0416.7, Y116F11A.1, klp-10, syp-4, D2007.2, F55G1.6, glb-25, Y50D4A.5, eef-1A.2, C35E7.11, T05A7.1, ret-1, ifbp-1, M04D5.4, F26D2.16, cat-4, luc-7L, T04A8.7, got-1.3, try-1, sod-5, ZK1127.6,
T03G11.10, fipr-25, gei-6, Y48E1B.3, col-19, pigv-1, F14B8.6, clec-87, twk-39, Y38E10A.2, F19C6.2, bcl-7, cdc-6, sri-19, T22F3.11, frpr-3, F35H10.6, nadk-1, W10C6.2, C03H5.9, srx-119, Y37E11B.7, fbxa-21, C25H3.1, coq-8,
F23A7.8, copg-1, F32B5.1, T28F4.4, oac-43, C01G10.4, T25D1.2, smut-1, ZK945.7, F42H10.3, T22D1.18, tsp-4, srw-71, wbp-2, F19C7.3, srbc-25, srw-103, srx-84, C46A5.1, srx-125, F28E10.4, myo-5, vha-3, C44C10.6, Y38F2AL.12,
D1086.6, aco-2, sek-4, sym-1, T05C1.5, clik-2, F20G2.5, inx-21, lin-37, sdz-3, msp-55, eor-2, gtnt-40, algn-10, nkb-2, zipt-15, F35F11.2, lmtr-5, K10G4.15, otpl-1, M05B5.7, kin-35, bath-33, fbxb-50, marg-1,
nhr-70, tdrd-3, cox-6B, sfxn-1.2, sre-32, mapk-15, C28A5.6, F31F6.3, pdk-1, B0563.6, F22H10.4, C50B8.5, bus-17, T28F3.5, arl-1, F11D11.6, clec-113, F13G3.10, phka-1, F58A4.6, sdz-8, cest-19, B0035.3, F52D10.2, fbxb-14,
W02D9.9, rpl-4, hzl-1, Y32G9B.1, K05F6.10, Y69H2.9, W02A2.9, his-65, F08F3.4, lin-36, gly-10, gtnt-23, lipl-3, hlh-26, mrps-5, ech-5, C25B8.8, K01A2.10, ZK938.3, let-756, C18D4.4, msp-78, ttr-22, tba-8, dop-4,
C15H11.11, R09A1.3, try-8, pitp-1, T01G6.1, F20G2.3, dgat-2, T03D3.5, lido-17, slc-36.1, hmgr-1, fbxb-52, T06E6.1, clec-130, ttr-19, Y51F10.3, nhr-79, B0454.5, lag-2, T08G5.9, cyp-42A1, Y46G5A.28, nhr-267, lron-14, pqn-41,
Y54F10BM.6, F21E9.2, polh-1, C05C9.3, Y110A7A.7, C31A11.13, T10B5.4, T09F3.4, clik-3, snrp-27, hda-10, Y39A3CL.4, osm-12, T13F2.2, warf-1, tct-1, fbxb-25, lag-1, popl-5, exc-7, C12D5.4, fbxb-56, srw-36, ctsa-4.2, fbxa-64,
rde-3, Y38C1AA.7, srt-16, C08E8.6, T07D3.4, enu-3.3, ZC196.4, T26E4.10, C02B8.1, C50D2.6, B0304.2, F54H5.5, bag-1, ger-1, oac-50, ZC15.1, spt-16, hrpk-2, set-10, math-18, enpp-1, C25F6.8, Y47G6A.18, R02F2.4, gtf-2H5,
sftb-2, C50E3.15, C10C5.3, srz-10, pstk-1, srh-70, nlp-91, W02B12.13, nova-1, T07E3.2, C15B12.3, comt-4, micu-3, unc-83, C50D2.10, cka-2, bgnt-1.2, F16G10.3, R10D12.6, Y119C1B.11, W02D7.12, Y69A2AR.24, E03G2.1, mpst-4, M04D8.8,
pqn-73, clec-131, gem-1, his-50, F01G4.4, vms-1, F44F1.4, srh-142, F42A9.11, bath-5, C40A11.7, cebp-2, T19D12.5, rpl-36A, rcs-1, ucp-4, C24H11.1, mrpl-18, Y69A2AR.18, T05D4.5, snpc-3.2, C02E7.7, math-6, twk-16, K08E7.4,
Y43F8B.2, clsp-1, clec-51, rsp-7, F21C10.6, tag-209, F09C6.16, nhr-69, W04G5.7, 21ur-10032, cutl-2, ahsa-1, capg-1, Y75B8A.10, F16H6.9, nubp-1, F15D4.5, srr-8, Y49E10.18, C31B8.1, nhr-106, gst-12, srsx-15, C41G6.13, math-1,
ncr-2, tofu-4, F47C12.8, cyp-35B2, mes-6, sut-2, gid-7, unc-71, R05A10.2, pdpr-1, C01G10.18, trpa-1, grd-11, puf-11, tbc-3, srz-66, vps-37, K01F9.2, K05F1.8, sth-1, Y73B6A.1, T18D3.5, T05C12.1, pdi-2, C08E3.15,
F58D12.1, icpp-55, clec-9, C06E4.4, vit-5, F41C6.7, C28D4.5, mom-5, C18D1.2, aakg-2, ugt-10, grd-14, spc-2, R05D11.9, ace-4, T20H12.1, F59E12.9, ZC412.8, ceh-32, cytb-5.1, sre-22, cnk-1, elac-2, str-173, rmd-2,
mrpl-55, fbxa-150, Y97E10AR.3, ppk-1, hbs-1, F37A8.1, lrx-1, col-154, K08D12.3, ercc-1, Y47D9A.4, hst-2, nhr-138, R09H10.1, F30A10.3, hmg-6, F26E4.4, C33G8.2, K11G12.6, C11D2.4, Y75B12B.8, tbc-16, W07G4.8, srt-37, rme-8,
srz-105, apg-1, ugt-52, F18A11.2, Y37E11B.5, srbc-49, Y73B3A.9, ZC504.1, F55B11.7, hhat-1, F18A12.7, grl-5, sdz-27, F56H1.3, F53H1.3, nhr-198, F47G3.4, ttr-50, Y57G11C.46, lido-12, ser-7, T07D10.1, set-5, nhr-157, F23F1.2,
fbxc-9, ssp-35, ztf-8, grl-1, lelo-2, Y52D5A.2, cct-5, dpy-30, K05C4.4, srx-21, C04E12.10, ZK1240.2, Y47D7A.9, rab-5, srh-15, cul-2, stdh-3, natc-2, Y71G12B.5, nte-1, pab-2, Y39E4B.6, rnp-9, nucb-1, cyp-31A3,
snt-1, exc-4, grl-17, srh-208, Y73B3B.1, rga-1, ife-3, B0507.2, cdk-1, C37H5.13, K11H12.7, tag-151, nep-20, ver-1, btb-8, gsp-1, srx-86, F26G1.2, C01G6.3, T01B4.3, C42C1.6, B0244.11, ain-2, grl-18, col-80,
rpc-2, irg-6, fbxc-23, fbxa-140, try-5, scp-1, idpb-3, T19C4.5, nhr-154, K12H4.3, cav-2, ZK1053.3, W04G5.5, rsp-1, F12F6.1, F40G9.17, acd-2, nssp-40, his-27, sup-17, atln-2, K10F12.6, srw-53, F22F1.2, sulp-3,
lhgd-1, vps-60, Y53G8B.1, srz-64, F32D8.4, lmd-3, R144.13, paqr-2, nuo-5, prg-1, paic-1, C16D6.3, srxa-5, srw-30, srv-25, pgm-1, gpc-1, comp-1, set-3, F34H10.5, unc-44, svct-1, srbc-33, R05D7.3, rps-15,
rpn-6.2, fbxb-13, Y23H5A.2, F53B6.4, grd-2, H10D12.2, K03B4.1, tmem-145, Y105C5A.1, T19D2.3, T28A8.2, T13C5.7, tag-4, lgc-30, srxa-6, hadb-1, pycr-1, F10A3.11, C38C3.6, lro-1, C27F2.9, grsp-2, rps-4, cyp-13B2, scl-9,
C04E7.5, ife-5, C47A10.16, semo-1, B0205.14, fecl-1, srd-64, F27C8.3, jun-1, nssp-85, acp-6, eif-3.G, bpl-1, Y71G12B.30, C08A9.3, T21E12.5, Y92H12A.3, lst-1, M60.4, acdh-2, eif-2gamma, Y7A5A.20, srxa-2, pgrn-1, C06B8.7,
Y105E8A.27, ced-1, K06H7.1, yif-1, ptd-2, C30E1.8, C18H7.6, Y113G7A.12, guk-1, car-1, flp-7, egl-44, F56D2.8, nhr-243, sulp-7, alkb-7, Y71H2AR.2, H14N18.2, fipr-2, marc-5, fipr-24, F54B3.1, dut-1, nssp-65, msrp-5,
npr-1, T04A6.5, uda-1, sra-35, C40A11.3, C01G8.1, T08G5.15, cyp-13A11, str-90, iars-1, ethe-1, ctps-1, sorb-1, flp-25, T26E4.7, pho-14, srw-15, F47B10.5, C44H4.8, T26E4.18, dog-1, flp-27, ZK1086.2, ZK616.61, C50F4.1,
lys-9, srbc-45, skr-19, his-32, btb-16, inx-13, F29B9.7, T28F2.2, ZC239.5, sdz-28, pzf-1, F52C12.6, B0252.5, Y68A4A.10, T19D12.9, daf-16, otpl-8, fbxa-80, K08D8.4, pals-10, ZC204.17, Y44A6B.3, unc-112, oac-45, irld-53,
tbx-41, F53A2.3, math-27, Y32H12A.6, K02F6.5, C10E2.1, gmpr-1, fbxa-136, lpd-8, lips-1, F08A7.1, fbxa-183, glo-4, K10H10.5, F07B10.7, F59B8.1, rfc-4, Y110A7A.15, K05C4.7, F44G4.7, pfd-4, ZK484.7, K09C8.9, C14A4.8, T07E3.4,
ham-1, K08E7.5, tbc-12, srh-261, rsr-1, spch-2, Y17G7B.22, set-17, R05H11.1, Y87G2A.2, apm-3, W04G3.5, C45H4.14, kmo-2, F36H1.3, srh-283, rps-12, nhr-100, suca-1, ost-1, F28C6.8, srh-228, ceh-14, alh-9, F28F9.3,
rps-11, Y49F6B.12, F09G2.8, rme-2, F36H9.5, Y38H6C.20, let-355, ins-34, C18D11.9, irld-7, Y43F8C.16, Y67A10A.2, srh-3, srw-31, ZK945.8, srh-61, W09C3.1, spig-12, phat-6, C49F5.6, ate-1, gtnt-11, cnnm-2, npr-27, ogdh-1,
acdh-12, 21ur-12313, K09C4.4, C27A7.9, nit-1, Y37D8A.19, F29A7.8, T12B5.14, Y37H2A.7, abi-1, F32D8.7, swsn-9, ard-1, T16G1.18, kin-9, ZC204.12, F59A6.12, alh-6, Y111B2A.1, F07B7.1, str-20, R09F10.1, C08F1.11, ets-8, Y43D4A.3,
ZK813.2, vps-35, Y65A5A.1, cwp-1, vav-1, C48E7.7, ven-1, H23N18.5, C39D10.5, idpb-4, lin-8, EEED8.4, Y4C6A.1, pcp-5, Y71G12B.38, ampd-1, F25B4.8, Y39G10AR.11, rpl-30, F44D12.2, Y47D3B.3, srt-54, sru-48, his-39, fbxb-34,
R05G6.12, alr-1, pigx-1, F44E7.9, lnkn-1, bcmo-1, F45E10.2, dbr-1, F58G1.2, Y94A7B.11, akap-17A, Y57A10B.6, str-158, Y39H10A.5, Y27F2A.10, C55C2.4, K10C2.8, F56D6.14, clec-77, repo-1, bbln-1, dbd-2, Y39G10AR.9, nlp-39, T10F2.2,
Y2H9A.6, lsm-5, snt-7, C50H2.4, gclm-1, R106.5, imp-1, srh-301, F49E11.2, oac-42, lin-17, K02A6.3, F59B10.6, srx-33, C53D5.3, Y48G9A.11, F14D2.5, T22D1.8, lbp-1, C04E12.5, oac-48, D2024.10, B0001.7, W05F2.4, W03C9.5,
R11F4.2, fbxa-84, nep-23, F14D7.14, irld-59, srg-1, lin-31, erh-1, str-230, twk-23, acly-1, sftb-6, aptf-4, srbc-27, wrt-4, Y19D10B.4, nhr-291, sdz-33, T10B11.6, T04F8.9, mdt-29, B0035.15, F19B10.6, F18G5.1, csnk-1,
F28F5.4, D1079.1, mrps-22, asp-13, M60.6, nhr-16, mig-14, str-224, mip-1, ZC13.1, gcy-4, pop-1, lipt-1, cyp-35B3, C27H2.2, glct-4, meg-3, ZK652.8, B0280.9, srw-1, C52A11.3, Y53F4B.10, ncs-2, K08H10.6, C29F5.1,
sgca-1, sel-11, R10D12.7, ubh-4, sru-26, ZC132.9, srv-26, sulp-4, ttbk-2.2, F32D8.8, hlh-14, fbxa-72, gbas-1, R07C3.13, sru-18, tbx-32, ZK673.6, aptf-1, C52B11.5, gadr-2, pas-1, kreg-1, best-3, fbxb-26, F25G6.9,
emb-9, alh-2, Y41D4B.24, san-1, fipp-1, plk-3, Y75B8A.18, M18.3, F28D9.4, pmk-2, mekk-3, T07D4.5, ttr-47, T28A11.18, C24D10.5, zig-13, src-2, lite-1, R10E11.5, C39B10.3, C55C3.6, nhr-134, set-30, F36A2.7, hyls-1,
sds-22, R11D1.3, VY10G11R.1, dpy-20, fipr-13, vtip-1, K08C7.7, F58D5.7, F59A3.10, npp-18, cec-2, metl-6, ani-3, lgc-36, Y54H5A.2, ergi-3, C35E7.2, fbxa-104, C30E1.3, srbc-3, shc-3, ZK1248.17, ZC262.4, F25B3.2, osm-7,
eak-4, ash-2, C29E4.12, clec-68, dpsm-1, dyc-1, C30G4.5, F54F2.7, F20D6.1, T01C3.11, Y81B9A.2, fbxc-44, C36E6.8, B0001.5, F49H12.4, ubc-22, C18D4.6, djr-1.2, ensa-1, F31E3.12, ebp-2, rnh-1.1, ehn-3, cyp-33C8, mop-25.2,
Y49E10.29, ugt-33, fbxc-7, K09F6.3, T15D6.8, R107.2, C37H5.5, F35E2.2, sri-57, F44F4.3, srh-204, adr-2, nep-3, F22F4.4, skr-10, pfs-2, sdc-2, bud-31, srv-8, egl-43, iffb-1, lhpp-1, F22E5.12, W07G1.7, T01G5.6,
pqn-83, F47D12.7, del-8, C35D10.1, math-9, C14C6.13, oct-2, ncx-4, C09H10.5, hop-1, ZC190.6, mrpl-44, Y24F12A.1, slc-25A46, math-10, cdh-12, calm-1, frm-5.1, ztf-17, lgc-17, srx-42, mcm-10, ZC190.9, Y43F11A.1, nsun-4,
H12I13.6, nob-1, try-7, cls-1, T15B7.8, nssp-83, R02F11.10, Y92H12BR.3, srt-7, clc-18, cwn-2, sul-2, pezo-1, F27C1.4, best-9, slfl-4, E02C12.8, fbxa-24, nhr-156, ZK1290.10, Y6E2A.10, ctnb-1, Y40B1A.2, rimb-1, zipt-13,
npp-16, nhr-147, ZK899.6, fbxc-52, F39G3.3, R11D1.1, F35F11.3, H38K22.6, Y59A8B.24, sec-61.A, osta-2, srx-87, lin-66, fbxb-112, T14B4.8, F58D5.8, sssh-1, snpc-3.3, R02D3.8, shq-1, sek-1, aex-6, Y48G1A.1, grp-1, mdt-22,
cdd-1, dot-1.5, glb-21, gpd-1, skr-1, oig-5, C10A4.2, dars-1, nssp-75, pudl-1, ebp-1, Y61A9LA.10, M03B6.1, thoc-3, tmed-1, msp-142, K11H3.2, F28B3.10, acbp-7, C09D4.1, grl-27, Y55B1AR.3, Y54G2A.48, mpz-3, Y40C7B.1,
rabs-5, C52D10.3, nsun-2, chil-1, cpna-3, T01E8.1, C37H5.14, F22F1.3, hir-1, ZK688.12, Y59E9AR.2, ubc-1, gtnt-15, R08E5.1, Y47D3A.32, F45D11.15, col-95, slo-1, C49A9.1, acdh-3, srm-4, clhm-1, F19H6.6, T08B6.4, dhs-16,
gln-5, simr-1, seu-1, ZK177.1, C01B4.8, K09E9.7, twk-26, Y46H3C.5, pes-8, clec-217, clec-245, nhr-250, kcc-1, scc-1, C01G6.2, mter-4, ham-3, ifa-1, B0303.7, obr-2, Y37F4.4, fbxa-199, col-129, suex-1, oac-4,
ctsa-2, C37A5.7, C05C10.2, mcm-6, affl-2, F40G12.7, cyb-2.1, ref-1, Y116A8C.37, brd-1, fars-2, W06G6.12, R10E11.9, best-19, mppe-1, ckb-4, pud-4, nhr-40, mtd-1, F08G12.5, F10D11.4, C17E7.9, sra-11, nhr-177, ubc-16,
nhr-28, K09E9.1, T06D10.3, rde-11, flp-16, basl-1, gdh-1, nduf-7, ZC250.5, F10G2.2, srg-67, srp-7, ttr-40, D2023.1, W03A5.1, R05F9.7, kmo-1, lin-23, Y116A8C.9, fbxa-89, hyl-2, W03F8.6, xbx-1, ZK185.3, C33A12.19,
tin-10, cutl-9, trd-1, F35C8.5, Y26D4A.5, fbl-1, F57H12.6, F11D11.3, btb-4, F49E8.7, wrt-6, cyn-15, T03F7.5, nfki-1, ntp-1, tbb-6, fbxb-99, D1054.5, cyp-32B1, ani-1, F49H12.3, F54E4.2, icd-2, spig-9, lin-49,
F18E3.12, K08D8.2, F45D3.2, C24H12.4, btb-2, C05D12.7, pho-1, Y54E10A.17, D2030.12, F26D2.3, srh-272, R12H7.4, ttbk-2.1, Y87G2A.20, riok-1, C45G9.12, nspe-5, Y67D8C.4, F31F7.3, srdf-3, C43E11.9, F35A5.5, aldo-1, Y57A10A.14, Y75D11A.2,
Y49E10.30, C01A2.1, M163.8, T13G4.7, srbc-13, C09F12.3, nlp-16, tag-296, Y55F3C.4, pax-1, W03F9.2, nhr-257, nyn-3, Y39E4B.5, srt-12, W06D11.1, nhr-27, Y45F10C.4, tbx-2, C18A11.1, C18H7.4, lgc-42, C53A3.3, F58F6.3, C13B4.1,
grd-5, nhr-38, Y53F4B.20, irk-3, ZK1025.2, oatr-1, Y45F3A.9, spon-1, math-34, oga-1, chil-8, fipr-23, Y116A8A.150, Y60A3A.24, F08B12.4, Y37F4.5, lin-18, F21D5.4, Y55F3BR.11, btb-12, F17H10.4, H04J21.1, erfa-3, C50D2.2, M195.2,
F28C10.3, K03H4.2, aexr-1, F41G3.6, swan-1, F40E12.2, C36B7.3, srbc-61, mom-1, srbc-16, K07A12.1, nhr-86, ZK177.3, spp-18, Y67H2A.2, ced-8, daf-4, madd-2, pid-3, R07B1.6, F16G10.13, paa-1, smg-6, hgap-2, F43C11.7,
F58E2.4, irld-43, nhr-101, B0457.6, sto-5, hlh-8, C49C3.21, R03G8.1, cepr-104.3, dpyd-1, dnj-4, F14D2.15, F53C3.1, nssp-3, mei-1, cut-3, Y55F3AM.13, lido-7, H04D03.2, mup-4, dlhd-1, C16C10.8, C06A8.6, vha-19, mtk-1,
F34D10.4, ser-1, 21ur-14916, nspf-3, nlp-31, srsx-18, C18D4.8, nhr-165, penr-1, Y43F8C.9, T09B4.7, irld-34, cin-4, B0302.4, ZK1055.5, F48F5.6, E02C12.10, twk-34, C31H5.7, C29E4.14, C08F11.12, rpl-11.2, str-264, Y71G12B.7, Y45F10A.7,
Y71H2AM.25, gss-1, B0334.13, srj-8, col-51, F10G7.6, T02H6.1, acr-14, F59A2.2, cct-7, T11G6.2, T23G7.2, C47D12.4, fbxa-73, F46F5.4, C18A11.3, wht-2, C37A2.8, ZK218.1, lnp-1, Y73B6BL.22, lpin-1, F11E6.8, afmd-1, Y71F9AL.12,
acs-18, ssu-2, C31E10.5, fbxa-138, srx-104, C01B4.6, nspd-1, clec-212, C14C10.2, T24H10.1, prx-14, F10E9.2, K02E2.1, ZK512.2, C10A4.10, C03A7.12, wah-1, W02H5.12, ttll-5, gld-4, Y41D4A.6, tbc-6, ZK973.8, ruvb-1, smap-1,
snfc-5, T27C10.8, C06G4.4, cpn-2, tpk-1, msp-51, clec-64, tag-267, ZC412.10, C17B7.12, Y71H2AM.20, T10H9.8, nspe-3, srr-4, dnj-8, mrpl-34, hpo-25, tbcc-1, farl-11, unc-14, txt-9, gex-2, Y56A3A.16, C05B5.16, Y46D2A.3,
cmt-1, F11E6.10, fitm-2, rnh-2, tag-115, acr-16, clk-1, pfut-1, glr-2, glam-4, T10H10.2, F20B6.6, math-39, nas-2, zipt-1, elmd-1, oef-1, F45D11.14, F15E6.10, C04E7.1, dnj-12, acr-21, ifc-1, srx-76, ZK1307.7,
klp-3, C01A2.4, nssp-64, C55A6.7, smim-14, cyp-37B1, cri-2, phf-5, Y82E9BR.5, ttc-4, flp-18, lit-1, popl-7, W02D7.5, hsd-2, inx-19, srz-29, F59A3.2, C16C10.13, egas-1, Y38H6A.5, smrc-1, srlf-18, str-84, fbxb-67,
nfyb-1, T11F9.14, C44B7.11, srt-23, C14B9.10, F41E6.15, ugt-50, srd-63, kgb-1, ZK484.6, B0261.6, grl-9, C47F8.1, srx-89, F46E10.2, trim-21, mex-6, ptp-1, K06A9.3, nape-1, T24F1.7, T26H8.5, F29G6.1, B0228.6, E01G6.2,
F52A8.1, blos-2, ucr-2.1, thn-6, M199.8, col-55, fzo-1, T10B10.8, let-858, srg-34, C24H11.2, F22D6.9, C25H3.16, F52H2.1, nssp-15, seld-1, T20G5.9, noca-1, zig-2, gspd-1, T04B8.1, T08G5.7, F26A1.3, C17F3.1, dars-2,
F09E5.3, eelo-1, Y51A2B.8, srw-115, Y42G9A.2, T24C12.1, F11D5.6, clec-102, Y75B8A.23, got-1.1, M153.3, ceeh-1, jmjd-5, orc-5, F26A1.8, C36B7.2, imb-2, C47A10.12, mep-1, F41C3.6, cyp-13A4, nhr-234, Y73B3A.10, M03C11.1, T08D10.5,
ZC317.2, nsph-1.2, C47F8.6, ntl-3, cpg-19, ZK84.4, T05G5.1, ceh-9, lron-3, Y73E7A.8, his-53, ugt-37, F22B5.10, F12A10.9, ugt-53, C41H7.2, R01H2.7, aagr-4, mrps-24, ins-29, nlp-35, F23H11.5, nmgp-1, F37A4.4, dhhc-14,
str-109, cdc-37, skr-16, srv-4, clec-228, math-45, F22G12.4, C04C3.7, trpp-9, srbc-12, Y43F8B.17, let-413, C55A6.12, eri-6, prcc-1, emc-3, sri-10, F45H10.5, M163.1, F01E11.3, sek-3, grl-14, gex-3, Y39H10B.2, ZC190.4

Transcription factor: eor-1 (C2H2-type domain-containing protein;Zinc finger protein)
